Organism: Mus musculus
Source: miEAA, NPInter mature

microRNAs (3):
mmu-miR-1298-5p, mmu-miR-185-5p, mmu-miR-497a-5p

microRNA set: Ms4a4b
